# HOXC4

Organism: Homo sapiens
Source: Harmonizome dataset MotifMap Predicted Transcription Factor Targets
Set type: transcription factor
Association: target gene-transcription factor associations predicted using known transcription factor binding site motifs
Measurement: association by computational motif search

homeobox C4. This gene belongs to the homeobox family of genes. The homeobox genes encode a highly conserved family of transcription factors that play an important role in morphogenesis in all multicellular organisms. Mammals possess four similar homeobox gene clusters, HOXA, HOXB, HOXC and HOXD, which are located on different chromosomes and consist of 9 to 11 genes arranged in tandem. This gene, HOXC4, is one of several homeobox HOXC genes located in a cluster on chromosome 12. Three genes, HOXC5, HOXC4 and HOXC6, share a 5' non-coding exon. Transcripts may include the shared exon spliced to the gene-specific exons, or they may include only the gene-specific exons. Two alternatively spliced variants that encode the same protein have been described for HOXC4. Transcript variant one includes the shared exon, and transcript variant two includes only gene-specific exons. [provided by RefSeq, Jul 2008] (NCBI Entrez Gene Database, 3221)

Genes (1):
ZBTB38
